Organism: Danio rerio
Source: FishEnrichr library GO Biological Process GeneRIF Predicted zscore
Set type: genes predicted for the term from their co-expression with genes already linked to it

Genes (77):
ackr3b, ajuba, akt2, amotl2a, aplnra, arf1, ascl1b, boc, cad, cdh2, cdon, cemip2, col18a1a, col1a1b, col2a1b, col4a5, col4a6, crabp2a, creb3l2, csnk1da, dla, dld, dlx3b, epcam, epha4a,
ephb4b, erbb3a, ewsr1a, fbn3, frem1b, fzd7a, gli1, gli2a, gli2b, gpc4, grhl1, hapln1a, hes1, hmcn2, hoxd4a, id1, igf2bp1, inppl1a, isl2a, itga8, kdm6ba, klf6a, lamb1a, lrp5, mdka,
meis1b, meis3, myh9a, net1, notch3, pard6gb, plod1a, plxnb2a.1, prdm5, prpf8, ptgs2a, scrib, slit3, smarca4a, smo, sox2, sox5, sox9a, sulf1, tfap2a, tfap2c, top2a, tp63, vangl2, wls,
wnt5b, yap1

Gene list: regulation of endodermal cell differentiation (GO:1903224)
